mannitol degradation II
Mus musculus, MouseCyc, ConsensusPathDB

Genes (5):
- Hk2 (hexokinase 2)
- Hkdc1 (hexokinase domain containing 1)
- Mpi (mannose phosphate isomerase)
- Hk3 (hexokinase 3)
- Hk1 (hexokinase 1)
